Set: mitochondrial outer membrane
Species: Homo sapiens
Database: Harmonizome dataset GO Cellular Component Annotations 2023
Description: The outer, i.e. cytoplasm-facing, lipid bilayer of the mitochondrial envelope. (Gene Ontology, GO_0005741)
Link: http://amigo.geneontology.org/amigo/term/GO:0005741
Set type: cellular component
Association: gene-cellular component associations from curated gene annotations
Measurement: association by literature curation

Genes (152):
ABCB6, ACACB, ACSL1, ACSL3, ACSL4, AGK, AGPAT4, AGPAT5, AIFM2, AMBRA1, AOC1, ARMC12, ATAD1, ATF2, ATP5MC2, ATP5MC3, BAD, BAK1, BAX, BCL2, BCL2A1, BCL2L1, BCL2L10, BCL2L11, BCL2L2,
BECN1, BID, BMF, BNIP1, BNIP3, BNIP3L, BOK, BPHL, C11orf65, CASP8, CISD1, CISD2, COASY, CPT1A, CPT1B, CYB5A, CYB5B, CYB5R3, CYP27B1, DMPK, DNM1L, EXD2, FATE1, FIS1, FOXO3,
FUNDC1, GALK2, GDAP1, GPAM, GPAT2, HADHB, HAX1, HINT2, HK2, HMOX1, IFI27, KMO, KRAS, LPIN1, LRRK2, MAOA, MAOB, MARCHF5, MAVS, MCL1, MFF, MFN1, MFN2, MGARP, MIEF1,
MIEF2, MIMS2, MOAP1, MSTO1, MTARC1, MTARC2, MTCH2, MTERF3, MTX1, MTX2, MUL1, MYO19, MYOC, NIPSNAP2, NLRX1, OPA1, PDE2A, PGAM5, PGRMC1, PHB2, PIGBOS1, PINK1, PLD6, PMAIP1, PPP2R2B,
PRICKLE4, QTRT1, QTRT2, RAB11FIP5, RAB32, RAC2, RAF1, RHOD, RHOT1, RHOT2, RMDN3, RPS27A, RSAD2, RTN4IP1, SAMM50, SEPTIN4, SFXN2, SLC18A1, SLC25A46, SLC29A3, SLC44A1, SLC44A2, SLC8A3, SPART, SPATA18,
SPATA19, SPIRE1, STARD7, STING1, STMP1, SYNJ2BP, TAFAZZIN, TIGAR, TOMM20, TOMM22, TOMM34, TOMM40, TOMM5, TOMM7, TOMM70, TSPO, TUFM, UBA52, UBB, ULK1, USP30, VDAC1, VDAC2, VDAC3, VPS13A,
VPS13C, ZNFX1
